Curated Gene Ontology annotations of one organism
Evidence codes: ISS sequence or structural similarity

mitochondrial inner membrane (cellular component, GO:0005743)
- MT-CYB (Cytochrome b): located in, ISS

Organism: Soriculus nigrescens
